Disease: otopalatodigital syndrome spectrum disorder
Species: Rattus norvegicus
Database: Alliance of Genome Resources disease annotations
Description: A bone development disease characterized by typical facial anomalies and a generalized bone dysplasia with osteodysplastic changes with skeletal dysplasia developing as varying combinations and degrees of undertubulation of the long bones, cortical irregularity and campomelia. Most but not all subtypes are associated with mutations in FLNA on chromosome Xq28.
Identifier: DOID:0111782
Synonyms: fronto-otopalatodigital osteodysplasia; OPD spectrum disorder; OPSD; otopalatodigital spectrum disorder; OTOPALATODIGITAL SYNDROME
Parent terms: is a osteochondrodysplasia; is a Congenital Hand Deformities; is a Craniofacial Abnormalities
Child terms with annotated genes: otopalatodigital syndrome type 1 (1); otopalatodigital syndrome type 2 (1); frontometaphyseal dysplasia (2); Melnick-Needles syndrome (1); Frank-Ter Haar syndrome (1)
Evidence codes: IEA electronic annotation

Associated genes (1):
- Flna (filamin A): implicated via orthology, IEA based on FLNA (Hsa)

Further genes annotated to more specific terms (2):
- Map3k7 (mitogen activated protein kinase kinase kinase 7)
- Sh3pxd2b (SH3 and PX domains 2B)
